IRX2 (iroquois homeobox 2)
Homo sapiens, ChEA3 tissue library, pancreas

Content: genes co-expressed with the factor in samples of this tissue

Co-expressed genes (300):
PTPRN2 ABHD15 SLC8A2 RAP1GAP2 CELF3 GCH1 TTR GNAO1 MOB1B ARX NEURL1 SEZ6L CRMP1 MAPK8IP2 INSM1 NSG2 XKR7 SMARCA2 RUNDC3A KL SLC7A2 RPS6KA3 FSTL5 EMC10 AVPR1B
SPTBN4 FAR2P2 ISL1 KCTD12 SYT7 ARFGEF3 AMER3 PHF2 FEV BACE1 SSTR1 PLPPR1 KCNH6 GGA2 TMEM63C PELI3 CDK5R2 KIF5C GLS IRF2BP2 RAPGEF4 PDE3B MTMR7 VWA5B2 PAX6
KCNH2 CPLX2 SPOCK3 AMPH GALNT13 BSN SLC22A17 PTPRN PTGER3 INA IRX1 C3orf80 SEZ6L2 MAFB SPTSSB DLG4 SLC29A4 VSTM2A KCNJ11 EPB41L3 MAP6 RADX NCAM1 MAPK4 PABPC5
FOXA2 UBE2QL1 ST6GALNAC5 EPM2AIP1 CELSR3 CLU TMED8 PRLHR TUSC3 RCAN3 CSRNP3 VWA5A A1CF IQSEC3 LHFPL4 ATP6V1B2 SYP RXFP3 CACNA2D2 ARNT2 NECAB2 TMEM164 SLC6A4 CBX6 NKX2-2
TMEM236 CHRNB2 SCAMP5 KIF19 SAMD5 KIF1A SCRT1 WFS1 UNC13A BTBD3 RTN1 ELL2 CRYBA2 RCAN2 ATP6V0A1 MAPK8IP1 CNIH2 TMEM178B CERK SDC2 NEUROD1 SLC7A14 MYT1 ADGRG2 LGI3
GRIK5 SYT11 AP3B2 GABRB3 PTPRT NYAP1 ADORA2A PNMA8A MAN1A1 SDK1 ADCY1 ARRDC4 GSE1 PDK3 UBL3 APLP1 SSTR3 PCSK2 HOOK1 VWA7 DSP RTL5 ST8SIA3 PSD PLPPR4
TDRP VGF STMN2 LY6H IRX2-DT ZNF516 F10 TNKS SLC4A8 MPP2 HS6ST3 C14orf132 PPP1R3F PDXDC1 KCNA5 RASA4 ARVCF ELAPOR1 DIP2C SMPD1 ANKH CHGA MTMR3 CAND2 PKD2
CD46 RAB3C RIMBP2 SSTR2 CLCN4 TMOD2 CNTN1 RALGPS1 RP11-40A7.2 FAM135B FBLL1 PPM1L CHST9 DACH1 CXXC4 LRCH2 VPS37A NRCAM DUSP8 FAR2P3 MAGEL2 TSHZ1 NOL4 ETFDH ABTB3
RP11-382A20.3 PTP4A3 MCOLN3 PNMA3 GNAI1 FBXL16 PARM1 DIRAS2 SNAP91 TMEM132D GPR148 NFASC NACAD NPHS2 KIF5A STXBP1 MAST1 FAP SCG3 PRKAR1A DMXL2 CERKL TSPYL4 LRP11 SYNDIG1
UNC79 BRINP2 MAP3K15 PCDHB15 KLHL42 RTN4RL1 SCN3B FGF12 RP11-407N17.3 SMOC1 PLXNC1 PGR GRSF1 ZSCAN18 APH1B GC FAM222A FRRS1L IDS FAM219A ASTN1 UCN3 MARCHF6 PDZD2 PNMA2
CADPS MARCHF8 NRXN1 FOXP4 ENAM NAP1L3 TENT5A MYEF2 PAK3 CMTM4 GRIA3 GNG2 FAM174B ALDH1A1 MBOAT4 CDO1 SLC23A2 ATP9A SCARB2 TUNAR PCDHB4 KCND3 SIM1 CAPN7 GDAP1L1
KCNC1 GSTM3P1 ACVR1C NPAS4 ALPK3 SYT4 DOCK3 CACNG5 KIAA0319 TTC39A PNMA1 PGBD5 LOXL4 TMEM179 CD200 GRIA2 ATCAY MRFAP1 SERPINA10 ENO2 SERPINI1 SLC7A8 ZDHHC17 CALCR SH3GL2
